# Habit Spasm

Organism: Homo sapiens
Source: miEAA, miRWalk Diseases mature

microRNAs (1):
- hsa-miR-24-1-5p
